nail development
Gallus gallus, Gene Ontology annotations

The process whose specific outcome is the progression of a nail over time, from its formation to the mature structure. A nail is a horn-like envelope covering the outer end of a finger or toe, and consists of the nail plate, the nail matrix and the nail bed below it, and the grooves surrounding it.

Identifier: GO:0035878
Parent terms: is a animal gross anatomical part developmental process; part of limb development
Child terms with annotated genes: embryonic nail plate morphogenesis (2)
Aspect: biological process
Evidence codes: IEA electronic annotation

Genes annotated directly (1):
- ITGA6 (integrin subunit alpha 6): involved in, IEA

Further genes annotated to more specific terms (2):
- MSX1 (msh homeobox 1)
- PRICKLE1 (prickle planar cell polarity protein 1)
